# NTM1 (AT4G01540) (part 1 of 3)

Organism: Arabidopsis thaliana
Source: AGRIS AtRegNet

DAP-seq targets, PMID 27203113 (8463):
ECT6, AT2G20410, KEU, AT4G06648, AT2G37470, BT2, AT1G19330, AGL81, AT2G05750, AT1G02540, AT1G29240, AT4G04601, AT1G43020, PnsB1, UMAMIT47, PPa3, TTA1, AT5G47430, HSP60-3A, AT3G50130, AT5G16120, TGA6, AT2G17723, AT1G15240, AT2G37120,
AT3G28460, AT3G13280, ABCG37, AT1G23830, NAC076, AT3G06142, PAT2, AT3G06335, PCNA1, AT3G45095, COBL7, WRKY10, BAG2, AT3G50300, CINV2, PUM4, AT5G10690, IAA20, MIR860, AT4G30170, AT1G43070, AT2G04830, TUB2, KT5, AT1G51350,
AT3G29033, AT3G48220, AT3G19595, AT2G40520, AT1G05450, ZAR1, CLE22, XPB2, TAFII59, SMU2, AT3G52490, AT3G51100, AT4G31330, AT3G04200, AT2G21905, EXPA10, AT5G17500, AT5G64170, AT5G52390, AT4G25550, ATGP4, LCR66, AT5G26100, EM1, AT5G22430,
CNGC17, AT1G66830, HB-8, AT1G78720, AT5G32241, AT3G53250, MYB63, AT4G04090, CYP71B11, AT1G06440, EMB1075, AT5G39240, MKK3, AT1G03440, SHT, AT5G57391, AT4G06477, AT5G18950, AT1G60560, AT1G51860, AT3G45440, AT2G13115, EMB3011, CYP96A5, MSL3,
VSR2, AT4G00040, AT4G36430, NIG, AT2G36220, AT2G01031, AT5G39480, AT5G43920, AT2G03990, AT2G39920, PSAG, AT4G08455, AT1G51160, AT5G24155, AT1G61660, AT1G03660, AT5G26760, AT4G04260, AT5G62240, AT1G36225, DAR3, AT5G45430, AT2G28105, PAB6, TH7,
AT4G13550, AT2G22600, AT3G46070, AT3G46540, AT5G62930, AT3G19085, AT5G58750, AT1G77030, AT5G45320, AT1G29740, AT3G52120, AT5G14560, LYK5, MNS2, CYP97B3, AT4G26770, AT1G33600, AT1G44050, AT5G59530, AT1G52810, AT1G36330, CYP705A33, ABO6, ARI14, AT1G06260,
AT1G65830, AT1G35333, AT5G55508, AT2G42005, PUP1, ARPC1A, PTAC15, AT1G77730, ATCHX1, RHL1, BAM6, AT1G09800, AT2G24460, TPX2, EME1B, AT4G02000, AT4G15885, AT4G35150, AT5G13250, AT4G12990, E1 ALPHA, AT5G03230, AT4G06670, DRG1, CYP710A2,
AT1G62935, AT1G30780, RALFL17, AT2G10230, ETR2, PDLP7, TLP1, AT4G16930, AT3G43955, CPN60B, STT3B, AT5G49525, AT3G49370, AT4G07452, FLA21, AT3G14430, AT4G14251, AT4G24480, AT1G37669, AT2G37840, AT4G19980, AT1G04880, AT5G51195, AT4G35120, AT2G36780,
AT2G11650, SCL21, AT1G70420, AT1G22750, AT1G53625, AT4G22980, AT2G24140, AT4G10860, AT1G35120, AT5G38285, SDG40, AT3G42460, AT1G60130, RST1, AT1G32700, AT4G11170, AT5G19030, AT3G43900, RAB8C, IP5PII, AT3G48240, BSK2, CRD1, AT3G58080, AT5G03406,
AT3G50610, AT5G52050, FdC2, AT2G28040, AT2G03460, AT1G66060, AT1G33080, AT1G64880, emb1138, CID6, AT5G18730, RGF4, AT4G13530, LGT8, AT2G17477, PTAC2, AT3G24460, AT1G50080, AT1G51610, AT2G25100, AT5G35069, AGP41, NOV, CYP86C3, GH9B5,
AT1G65570, AT2G06270, AT4G16920, PUB12, UBP11, GSNAP, AT3G42786, AT2G27140, HDA18, AT5G11780, BARS1, AT2G19210, AT5G25470, ADSS, RTNLB13, AT1G51980, AT5G48385, AT4G30650, AGP27, AT4G12360, AT1G08040, AT3G43829, RAD23C, UP6, AT5G55430,
AT3G56830, AT4G09920, AT5G15080, NIT2, ty2, AT3G62970, ATG6, AT3G50665, RIC6, AT3G58890, AT5G28927, SIB2, UGT84A2, AT1G10800, AT5G18850, AT1G70885, ARV2, AT5G02480, MSL9, AT2G02900, PEX11C, AT4G18970, AT4G08071, AT5G51320, AT1G28100,
ACR3, PPCK1, ACP1, AT5G11325, AT2G04610, EMB1895, AT5G32440, EYA, XRCC2, AT1G68850, AT3G22968, AT5G13070, SPDS2, AT2G05260, AT1G10110, GulLO6, AT2G12730, AT1G64020, AT1G04684, TSO2, Cand8, AT1G77810, ABCA6, AT5G33406, FHY3,
AT1G25275, AT4G00467, MEE13, GTA2, AT4G23760, AT1G31050, AT3G14120, AT3G43432, AT4G08336, AT1G75670, TLP5, AT3G11964, PDR2, ERF7, AT1G31485, AT3G49950, SP1L3, AT1G70820, AT4G10200, CDC5, RSZ22, AT2G28790, AT3G29784, ARI5, SAY1,
AT3G32360, NAC032, PUCHI, AT3G25480, AT3G19200, SFR2, AT1G17620, AT2G15700, AT3G44970, AT3G19010, AT3G49560, AT3G30845, MGDC, LOV1, AT1G44478, BZIP9, UBA 2, TPR13, AT1G58120, MED8, RH36, GSTL2, MFP1, AT3G29792, AT4G05073,
AT5G41505, AT1G11340, UBP18, AT4G09965, AT3G23550, SADHU3-2, AT5G17120, AT4G34480, NSN1, HB53, AT3G23350, AT3G44760, AT1G27610, BKI1, bZIP75, BGLU43, AT4G18465, BZIP28, AT5G40060, PFK4, MPL1, MEK1, 3xHMG-box2, AT1G16480, CHX9,
AT5G28673, DFL1, AT5G49350, PFA-DSP2, APK2A, AT2G41342, RLT2, MAB1, AT5G37140, AT2G07020, AT1G33780, AT5G33410, AT1G48625, AT1G43785, AT1G26730, AT5G42170, AT1G65032, AT3G10320, LOG5, AT2G31720, TBL5, AT4G04293, AT5G54100, AT2G36650, AT1G09320,
TTN7, AT1G70120, AT4G35380, AT4G13680, SWI3C, AT3G29612, AT4G24970, CXE16, AT2G11778, TBL2, AT4G36960, AT2G26780, AT5G60390, SMC2, EIF4B2, AT3G43140, ERD2, AT2G04150, AT5G52480, AT5G28890, PHYC, AT5G07800, MUM4, STE1, AT2G18630,
DWF5, AT2G16730, AT3G45730, AT5G08500, AT2G03470, ARO4, AT2G26692, AT1G01130, AT5G22400, CLPB2, BMY3, RGF5, AT4G34360, AT1G51040, BSU1, AT4G28300, AT3G52480, AT5G22460, AT3G06545, RPM1, AT1G32980, AT5G11680, AT4G00070, pde194, AT3G07180,
AT2G28780, AT3G06868, AT4G23110, AT3G06610, AT3G57940, AT3G22961, AT3G09510, AT2G04720, AT1G78020, AXR1, AT4G03600, MAN2, AT3G04150, AT5G64790, AT5G08420, AT4G10070, AT3G60245, AT3G16510, PROPEP2, MEE23, ACOS5, AT5G28150, AT4G18820, LOH1, AT3G42556,
AT4G27435, AT2G18810, AT3G19895, ABCG16, AT4G33945, AT4G37022, AT1G69981, NAC073, AT3G53980, RSZ21, AtSec20, CKL2, NdhO, APX6, AT4G14420, AT3G08960, AT2G10430, CYP705A23, AT1G24320, AT3G09180, AT1G67240, AT5G01715, AT1G30680, AT5G09780, AT5G67550,
AT1G57730, TPR7, PHO2, ESE3, AT1G25550, AT4G19460, AT2G17140, AT2G02430, DAC, AT1G77660, PRP1, HAT1, AT1G48810, AT1G68330, RCD1, CNGC15, AT5G22080, GH9A1, AT5G11360, AT5G12420, NTL, AT3G23840, AT1G52370, AT1G54600, AT1G72620,
AT5G26146, STP12, PIRL5, AT4G07331, AT5G37320, AT1G63520, SDG35, AT5G28826, AT2G16010, AT5G34910, AT4G29103, AGP15, AT2G02440, UNE17, SEC3A, AT2G42835, AT5G10750, AT4G05260, AT5G26250, AT4G08262, GA3OX4, AT1G49350, AT4G17020, AtkdsA1, AT3G06630,
AT4G04693, AT4G07526, AT5G26330, AT2G16050, AT3G12020, ATB2, AAE18, AT2G04580, AT5G28010, GLR2.7, AT5G23480, AT3G29577, AT1G30690, AT3G27321, AT5G06220, AAO2, AT4G17720, AT1G52415, BEE2, AT1G69790, BOU, AT2G34080, AT1G23460, AT1G06170, AT3G22750,
AT1G45170, DRP4A, LDL3, AT2G39410, GAMT2, AT1G43030, AT5G09770, AT3G62890, ABCA10, HKT1, PTL, AT5G33441, AT1G04350, AT1G32172, AT4G07915, AT4G01023, AT1G30282, DEG8, AT2G36792, AT4G04730, KIN11, GRF5, AT2G17845, AT2G32500, AT2G05360,
AT3G11773, AT4G27400, CID4, GAE6, AT5G25340, MBD3, AT4G22410, PIA1, AT1G55100, AT1G03260, AT2G30050, ATCHX5, AT2G18620, AT5G09876, AT4G15520, AT1G33510, AT2G27430, AT3G09200, AT1G22580, TPPD, AT1G09060, SYP131, AT5G36270, CYP71B26, AT4G18250,
AT5G09430, AT59, AT5G25050, AT2G27180, SAR1, AT4G04157, AT1G55205, AT3G07310, DEK1, AT1G65850, AT3G18410, DAA1, AT5G27967, ISI1, AT2G05920, SNL2, HAC5, AT3G20200, SK21, CHX17, AT1G71360, AT1G43580, AT4G31810, AT4G18425, GlcNAc1pUT1,
AT1G30930, SNC1, AT4G17610, AT1G18990, AT1G05950, UBP27, AT5G44820, AT1G21470, AT5G40920, AT3G06890, ABCG38, AT3G44400, AT4G33230, AT5G33285, AT5G52380, AT5G43415, AT4G02580, RLP32, AT3G62070, ABCG12, AT5G48020, PIF3, AT3G17030, AT1G10750, ISA3,
AT5G37980, AT4G17410, MYB67, AT4G02090, AT3G45630, AT1G60150, AT4G10050, RGD3, HAM2, PPC3, AT1G33160, ABCA3, HCEF1, AT4G14280, ORP2B, AT5G46080, NET1D, AT2G10650, AT1G21520, AT2G06770, AT3G42290, PLL2, TPPB, PTAC16, AT4G13495,
ABCB16, AT3G50270, AT5G37210, AT1G30180, AT1G34350, UGT72E3, SYP124, AT1G57860, AT4G06548, RLP50, APRR8, MC9, AT5G20080, AT4G23530, AT3G45460, AT3G50810, AT1G35630, AT1G14270, AT5G44490, PUM11, AT4G19633, DRB2, PKDM7D, CIPK4, AT3G55810,
RHD1, AT1G07120, PHT1;6, AT4G15590, AT2G12450, CRT1, AT4G07890, CKA1, AT3G44370, ATAUX2-11, MPK9, AT2G25870, KCS3, AT4G04316, PAP12, AT5G11027, AT2G30945, AT4G08720, AT3G54100, AT5G48660, PMT5, AT2G05640, TCP10, AT2G12320, AT2G34700,
ESL1, AT4G17140, AT1G76970, RBL1, AT3G26747, AT5G24740, AT1G70250, AT1G20530, FRS3, CHX27, AT5G67150, AT1G73110, AT3G45190, AT4G04170, AT1G10586, AT1G61430, cwINV4, AT2G12360, AT2G29860, AT1G11090, HSFA6A, VHA-A2, AT1G09260, AT5G51840, AT4G06658,
AT5G40980, AT5G57123, AT1G64035, AT3G32385, WCRKC1, AT5G54910, LGT5, AT1G58122, AT1G13485, PAB1, AT3G32960, AT5G28253, AT1G21590, AT2G21680, AT3G05858, AT2G11190, DOT2, DREB2C, NUDT24, AT1G61150, AT4G06474, AT1G54670, AT1G53345, AT1G59453, ATHSRP54A,
AT3G29252, FIM1, AT5G28280, AT5G63370, AT2G12600, AT1G21070, CNGC9, AT2G19920, AT2G38240, PME61, BSK4, WOX14, AT1G06750, AT1G23070, ELF4-L1, AT1G67640, PAH2, RPL34, TRO, AT1G43300, AT5G57700, AT4G18580, AT1G20691, AT3G55566, ARAD2,
AT1G65090, AT1G36220, AT1G35820, AT3G45490, MIR166a, GA2OX4, AT5G16060, AT1G44000, TUB1, AT3G10190, OFP7, AT5G42203, AT1G47530, AT1G75590, AT4G02900, IDD2, ARP2, SK5, PPDK, AT5G41265, HB2, AT1G13380, AT4G06483, SOS1, AT1G53430,
GLU2, AT2G24791, ENODL12, ERF15, AT2G28590, AT2G36700, AT2G13590, AT5G61950, AT4G08056, AT3G43291, AT5G20820, AT1G73930, AT5G23430, AT4G02850, AT4G33850, TCP20, Hop3, AT2G05812, PRXCA, STP2, PUB18, AT3G05260, LBD25, AT5G37540, AT4G02005,
AT5G51420, EXPA9, AT5G10040, AT2G19410, AT2G39210, AT3G55180, PAB5, RIP5, ALPHA DOX2, GRH1, AT2G38950, NADK2, AT5G27390, AT2G06920, AT3G18310, GSO2, scpl36, SPL3, AT1G42980, AT2G19540, AT1G12244, AT5G12260, AT3G45020, AT3G20460, AT2G20921,
GUS2, AT5G31804, AT5G28463, TRE1, AT1G35375, KNAT4, SEOR1, MAP2B, PS1, FLA7, AT3G27880, TPK4, AT4G33625, NF-YA9, AT5G62065, AT4G08657, UGT71B8, AT4G31110, SLD5, AT3G28880, GEX1, AT5G65166, AT4G04680, SPS1F, AT1G79240,
AT2G26240, AT4G21323, TMO6, ERF73, AT4G34540, AT5G38383, TOC75-I, EMB175, AT2G41360, ATSMC2, AT4G39865, AT2G05647, AT3G11720, AT5G20700, HAF01, AT3G03230, AT5G41860, MIR835, AT5G34500, AT5G03430, RALFL32, AT1G20470, AT3G07460, AT1G53220, MYB68,
AT1G31370, FY, AT1G21695, SPL14, CHX20, AT3G49055, MRH2, MEE9, AT3G42476, AT3G13070, AT2G37220, NF-YB11, AT3G30821, LAZ5, AT3G24740, HVA22C, MEE69, AT5G55780, CRR1, AT2G42480, AT1G11770, RCA, AT1G47520, PMH1, AT3G45620,
AT5G52130, LAC10, AT1G04457, NINJA, CPK26, CYP71B8, AT4G39270, LOX6, AT1G26140, AT2G23400, AT4G06555, AT2G35120, AT1G19390, AT3G56580, AT4G32780, AT2G04305, AT2G31100, AT3G27327, AT3G10820, AT1G05930, PHR2, AT1G10640, AT3G05700, AT3G52920, AT5G02520,
UGT74F2, CLE26, AT5G56060, FLA9, ROC4, AT3G32180, AT1G11410, AT5G37476, AT2G05110, AT5G48940, ATLIG4, AT5G26114, AT5G45920, GUN5, AT2G29590, AT2G07635, AT1G48830, SRP2, AT5G54370, AT1G76360, AT2G34820, NTMC2T2.1, CLS, AT1G35640, VLN1,
SQD1, ORP4A, ATMPK13, MSL4, AT3G19480, PP2AA3, AT2G37950, IQD10, AT1G73180, AT3G31910, AT2G18670, TOC159, AT1G58010, AT3G31930, GH9B10, AT1G56080, AT1G02290, AT3G30520, AT3G58410, AT3G51690, AT5G03820, NAC090, AT5G55070, AT3G33163, NAC028,
AT2G23900, AT3G10780, AT5G55790, AT4G31020, AT1G27930, NERD, PDF1.4, AT4G12065, cwINV6, AAP2, AT1G16750, AT3G02832, AT1G06640, AT2G47670, AT5G37145, PLDBETA2, AT4G34320, AT2G20360, AT4G17590, BAM4, TPS3, ATAF2, RTE1, AT4G31150, RTFL16,
CYP712A2, AT1G60520, WSIP2, AT1G50590, AT4G17810, AT1G35760, AT5G15110, PHOS32, IRX15-L, AT4G17200, CALS1, AT1G67760, MEE20, AT4G08406, ATS1, AT1G69070, EC1.3, AT2G01372, AT5G61710, BAG6, AT5G27550, AT5G04310, TRANS11, AT2G45260, AT5G28620,
SKS6, AT1G05060, AT4G16770, BIGYIN, AT3G13040, AT5G67340, AT5G37530, SIM, PMZ, AT3G44935, AT1G17744, AT1G13195, AT3G30705, AT3G05600, AT1G15490, SUE4, FU, PAD2, BLH3, AT1G44130, AT2G42420, AT1G28610, XIF, AT2G16380, AT5G27970,
AT1G19160, AT1G80950, AT2G10680, CDF1, AT4G24100, AT2G29370, AT5G42830, AT4G28650, AT5G33175, AT5G54400, AT3G03776, AT3G30848, AT1G56553, SPL5, MIOX5, AT2G16592, AT3G15480, IAA5, PK1B, AIG1, AT5G27505, AT2G44830, AT3G24680, AT4G20040, AFB3,
AT3G04715, CDL1, AT5G54365, AT4G10470, EML2, AT1G57670, AGL41, AT3G59765, AT2G36410, AT5G39850, AT3G05470, COBL11, AT5G04780, AT4G24300, PLA2-BETA, AT1G47340, AT5G64780, MPK15, AT4G30730, FAB1C, AHA10, AT2G42450, AT5G50150, AAC3, AT2G24510,
AT2G30060, AT4G05240, DGK5, AGP20, SCPL7, TES, MEI1, AT1G53340, AT3G58280, AT3G53840, AT4G34555, CYP71A20, AT3G29618, RGS1, AT4G27290, AT3G50290, AT2G21172, AT5G29975, AT2G07811, AT3G25630, AT1G73210, AT3G26490, AT3G20300, XIG, MYB26,
AT1G70500, AT4G19580, AT2G26680, AT5G57720, CYP702A1, AT5G41120, AT3G01490, AT2G18530, HB18, AT5G22555, AT5G16330, MAP70-5, AT1G78070, AT1G69460, AT5G47900, AT3G56050, ATPP2-B3, TRM27, EMB1080, AT1G14518, CYP707A2, AT1G53330, CCA1, AT1G76830, AT4G35240,
AT3G43657, ARF11, ROPGEF11, AAT, AT5G54569, AT2G31920, SADHU7-1, AT1G78730, AT3G15160, AT5G34866, AT4G04423, AT5G45560, PAL1, AT1G65985, AT5G24970, AT3G13370, AT4G32820, AT1G15385, AT3G44000, AT1G08440, AT4G36860, AT1G43145, AT3G19300, AT1G77820, AT2G37070,
AT1G79080, BGAL17, OHP, UNE14, AGL43, AT2G32970, AT1G75810, AT5G15740, AT1G71850, ARGAH2, AT5G37920, NUDT7, AT4G07803, AT3G06640, AT5G53770, AT1G28180, LUP5, NCED5, AT5G54930, AT1G66440, AT5G53635, AT1G14930, AT1G76190, AT1G04040, HB22,
PP2-B5, GA2, GTR1, UMAMIT20, AT1G75070, AT1G34320, SAMC1, GIL1, PSD2, EMB3135, AT4G23470, AT5G51830, AT5G25930, MAC5B, AT2G35945, AT2G25975, AT4G10790, XIH, LCR49, AT5G43800, FAB1B, AT3G44190, AT5G32950, AT5G37030, AT1G76870,
AT1G30590, UCP2, AT1G35535, AT5G35405, AGAL2, AT1G72420, AT5G49301, EXPA21, TBL19, CYP71B23, AT5G39200, AT5G40680, AT3G45800, AT1G02630, AT3G29520, AT5G05180, AT4G14240, AT4G19450, AT5G57270, AT2G01250, AT3G12370, AT4G07770, AT5G07850, AT2G21810, MS3,
AT3G29037, SSP, AT3G60690, GAPA, AT2G21690, AT5G53780, AT5G55900, AT3G05320, AT4G05635, AT2G32750, ARF18, MAN7, AT3G25225, AT1G79620, NPQ4, AT3G15120, KCS12, AT5G40620, AT1G71000, AT2G10610, AT1G70600, AT5G03390, AT3G45510, AT3G42837, AT4G20100,
AT3G54760, HUA2, AT3G25810, AT1G49832, MIPS2, AT5G10120, OCT6, AT3G24240, AT1G54850, AT3G44705, AT3G43835, AT5G61560, AT4G39150, EMB2770, AT3G09162, SPT16, PAP26, AT3G60420, AT2G40205, ARFA1D, MIR171a, ARABIDILLO-1, AT1G13670, SHR, AT1G34270,
AT2G15500, CIP1, AT3G52072, AT3G47610, PEN3, ABCG14, AT1G17345, AT4G11655, AT3G29300, AT4G12825, AT3G30820, AT5G23100, AT4G28460, AT1G30080, AT3G46482, PUB9, FLU, HIPP20, AT3G16880, AT4G03816, AT3G18840, DEP, AT5G51180, AT1G54010, AT3G28295,
AT1G36925, AT5G51530, CARA, AT3G23175, AT2G43230, AT3G62080, MIR823, AT5G35073, IPT7, AT5G35830, AT4G33960, NAC010, AT1G64625, AGP24, AT5G52882, CYP76G1, CRK7, ARD3, AT1G10705, AT4G09540, AT3G28580, AT2G26160, ERA1, AT5G53830, AT5G63410,
SAPX, AT3G33193, AT5G02530, AT1G33890, MYB42, AT5G27860, GLN1;4, AT5G35111, MYB19, AT4G16050, AT2G11507, MT2B, ECT8, AT5G43535, SPK1, AT3G22160, AT5G34696, AT1G24220, AT1G62045, YUC5, EMB2753, AT5G62420, MUG8, AT5G01760, AT1G67600,
AT1G76705, TRFL2, AT5G04840, DSEL, AT5G36260, AT1G71070, MC8, AT1G80320, AMY2, AT1G54730, AT5G16235, OCT5, AT1G57580, SRF5, CSY1, AT5G14690, AT5G19090, AT5G55040, AT1G21528, AT5G61050, SIP1, AT5G26730, AT1G77640, RTNLB3, AT3G12850,
AT1G79030, RAB7A, AT1G30240, AT5G44950, AT3G48550, AT4G20095, AT5G60710, AT4G00940, SFC, AT2G44370, AT2G14990, AT1G44820, AT5G01940, COR15A, AT1G80020, AT4G17420, AT1G06148, FLA12, AT4G09870, MEMB12, J8, AT4G14260, GAUT10, ABCB7, AT5G44390,
AT5G18350, ALDH10A9, AT2G43690, AT4G12270, AT3G54880, AT1G32570, PYRB, MYR2, AT1G53610, UMAMIT4, RCI2B, IQD30, AT1G11482, AT2G16140, MES10, AT2G28620, AT3G28955, LBA1, emb2739, AT3G31940, ENH1, AT4G29090, AT1G05061, AT3G11320, AT5G23510,
AT3G44610, SEF, AT5G61800, AT1G63855, AT5G60820, AT5G60680, AT3G13980, AT1G76050, AT5G42860, AT1G56210, AT5G53451, AT1G05150, ROS3, AT4G29790, BBX15, AT1G24267, AT3G61210, TO2, AIM1, MLO3, AT3G48660, MSL2, AT5G16160, AT3G29727, AT5G14995,
AT5G35200, AT3G16370, AT5G25530, AT3G45810, AT5G01860, AT5G44270, AT3G33136, WRKY23, TH1, GAPB, AT1G61460, ARC6, AGL55, BGLU7, AT1G23950, SPL4, ZIP10, UGT80B1, MEE16, AT1G11330, AT1G26990, AT3G10910, AT5G27490, ROP1, emb2737,
GPAT1, TKI1, AT1G60095, AT5G34854, AT5G08565, LigB, HB16, AT1G11170, AT3G57958, AT3G25014, AT3G29190, AT1G66480, AT1G43387, AT4G25150, AT2G31110, AT3G27027, AT4G32670, AT1G63170, AT3G04820, AT5G08540, AT5G02050, AL7, AT2G45120, AT3G11680, AT3G02500,
AT2G21290, AT5G38020, AT3G11580, PGSIP4, CYP708A3, AT5G53010, YSL6, CCP3, AT5G45540, IREG2, AT4G31210, AT1G01730, AT1G80570, UGT73B2, AT4G22065, AT5G30852, AT5G60670, NAP1;4, AT4G15680, CYP705A8, AT5G10946, AT1G72430, AT5G43520, UGT84A3, HAB1,
AT1G37020, AT2G10760, AT5G04347, AT2G20350, RHD6, NRPD1A, PUM5, EULS3, AT3G49960, KMS1, AT4G08230, EDA24, AT5G24450, STP4, PBS1, RSH2, NTRC, GLTP2, AT1G33360, AT3G03770, AT1G36980, AT5G66890, AT4G20470, AT3G58590, CLC-C,
AT1G36580, CID7, AT4G08097, AT2G45412, AT4G30872, SCRL13, MC5, MYB49, AT2G25800, AT1G54355, AT1G32160, AT3G61500, NAC075, AT1G75460, HB-3, AT3G07660, AT2G37700, AT5G45720, AT1G36420, AT1G62550, EC1.2, AT2G07530, AT3G51730, AT4G06718, UVH3,
AT3G43563, AT1G29800, AT5G42200, AT5G02760, emb2204, AT2G45730, AT5G65660, AT1G11905, AT1G61050, MTO2, EDM2, AT5G56690, AT4G04972, AT1G30016, AT3G03620, ARP, AT4G29700, TT10, AT2G17680, AT2G45850, CFM2, AT3G14240, AT3G53965, BBX8, AT1G61270,
RGTB1, GH3.17, AT1G65750, AT4G33290, AT5G31923, AT3G43025, AT3G05540, RBP47C, AT3G23540, RUS6, AT2G42460, HB-7, AT3G54000, AT3G54680, TPK1, AT1G62880, AT4G19370, CAD1, AT5G49110, AT5G26350, AT4G14120, DDB2, AT5G07675, SCAR2, AT3G58830,
SRS, AT2G16870, ARO1, NAC086, AT5G04170, AT1G35880, AT2G38350, AT3G27910, AT4G28550, AT1G27620, AT2G40400, AT5G51310, AT5G47330, RPD1, SKIP6, AT2G07590, LysoPL2, FVE, AT4G03010, AT1G28020, AT2G34185, ZKT, CYP96A11, CYCB2;4, AT5G28523,
AT5G13548, AT4G07990, LBD7, AT5G27043, AT5G47860, CPL3, hemb2, AT5G05282, SNL1, AT1G02750, AT1G22290, AT5G66720, AT3G18900, AT1G70010, LCR44, AT3G15200, AT3G29774, AT5G10760, TTN8, AT4G11690, AT1G68680, SBH2, PP2AA2, MEE51, AT2G42290,
AT2G17442, AT-IE, RLP25, MIR839, PLC8, HBI1, AT3G43620, ABCB20, AT5G41390, AT5G43100, AT1G15280, AGD9, ADC2, AT1G05920, SUVH1, AT3G23470, AT3G49190, BGAL2, HCC2, FBH1, BGLU19, EDA36, AT1G58130, ILR3, AT5G61140,
AT4G12617, AT5G35540, AT1G06840, AT2G39130, AT5G36930, RABH1c, AT3G29782, AT3G19950, HIR2, VHA-A1, AT1G77122, UMAMIT8, AT4G30600, TAFII21, LTPG2, AT5G17200, AT4G33830, AT1G52610, ORC5, AT2G05370, AT4G28930, AT1G05270, AT2G28426, MAPKKK15, AT5G25360,
UCC2, AT4G38340, AT3G23090, EDA1, AT3G28918, DOX1, AT5G50330, AT5G58330, XIA, C/VIF1, RLP22, AT4G23510, PUP14, CHX11, AT5G54145, CUL1, AT4G08053, AT2G22335, BXL1, AT3G59170, ATM, AT1G55035, AT4G22060, AT4G16330, AT3G15650,
AT2G10265, BAT5, NACA5, AO1, AT3G23770, AT1G12490, DOG1, AT1G56120, TBL26, HSP18.2, MAP65-2, AT1G66780, AT1G52565, AT4G18310, AT1G27100, AT1G51670, PERK11, NUA, AT1G20500, AT4G06522, AT3G48209, AT5G63520, AT5G14020, KAN2, PRN,
SADHU3-1, AT1G54217, AT1G49050, AT1G12500, AT5G40405, AT1G73970, GLR2.3, PRS3, AT2G20500, ALY1, AT3G04970, TPS21, AT3G24490, AT3G30685, AT3G10113, NAC050, AT1G66710, AT3G62860, AT2G29220, AT3G56600, AT3G46710, AT2G18590, AT4G27720, SLD1, AT4G12500,
AGL18, FBA2, AT1G26660, AT2G45540, AT1G49450, AT5G35805, AT1G61980, AT3G46400, LHT7, AT1G47670, ELP2, AT1G31319, AT1G31900, MYB99, AT3G41768, AT3G47480, AT3G18779, AT5G43000, AT3G18720, NAC069, AT1G44010, AT5G59130, AT3G06390, KMS2, AT3G25600,
CYP71B10, MIR416, AT1G07728, AT2G03750, AT1G50440, CYP72A14, TRM11, AT3G29635, AT4G13230, AT3G09850, AT5G09630, AT5G28050, WRKY18, AT5G12920, GSO1, PGSIP1, AT1G11860, AT2G34150, AT1G56100, AT1G61160, AT3G61370, AT5G15240, CYP735A1, AT5G11250, RTFL18,
AT5G39390, AT3G20270, AT3G29560, AT1G06000, CYP71A25, SGT1A, CYP71B32, AT5G53815, AT5G18970, FUT2, AT5G56200, AT1G21160, AT2G42640, AT2G07700, NUDT3, AP19, AT5G60800, AT5G60250, CYP707A4, AT4G08740, emb2731, KCO2, POLGAMMA1, AT3G43723, DRP4D,
AT3G33185, AT4G13800, SMAP2, AT1G53200, AT1G72880, AT4G10490, AT2G21190, LUP1, AT5G30428, OFP2, SYP72, AT5G64420, AT1G36230, PCR1, AT1G68970, NHD1, RABA4E, CRF4, AT5G55980, HSFA2, AT2G20720, AT3G07340, AT5G64150, AT3G17845, CAT1,
AT3G62120, AT1G51900, AT2G18110, PIN1, IBS1, MAP65-1, HB5, AT5G12220, AT2G16630, AT3G13680, AT4G16790, AT4G19045, MES11, AT5G14610, AT3G43890, ADR1-L2, AT1G52420, SYP132, AT1G71970, AT3G29775, AT5G44850, AT3G46360, NPR4, PTM, AT1G31760,
AT1G53050, TCP8, AT3G05152, LHY, AT2G35760, AT3G17410, AT1G32600, AT1G13850, AT2G44390, NRAMP6, SGP1, AT2G02660, AT1G51830, XTH31, COW1, AT2G17190, 3BETAHSD/D1, AT4G02030, QUL2, UBC10, LCR11, AT4G22040, MYB28, MIR863, AT3G01324,
TIM23-3, AT3G45760, PCR11, AT2G21630, ATMAP4K ALPHA1, AT2G43445, AT1G30972, AT1G29010, 5PTase12, BPC6, AT1G57610, AT1G58602, AT5G28470, AT3G44070, AT2G38380, ABCG15, AMY1, AT4G16560, AT2G14640, RLP36, AT2G10710, RBK1, PIF7, AT5G63690, CIL,
AT2G03630, NRPB10, AT5G61240, AT4G13160, AT3G21330, AT5G22550, AT2G43270, PSKR2, AT1G72700, AT3G60328, AT4G35720, AT2G16710, COBL1, AT2G40680, AT2G16360, OLEO2, AT4G27890, UVH6, AT4G16045, AT3G19850, AT1G44707, AT1G16950, AT5G62370, CRR42, HA8,
AT3G19310, AT3G14780, AT5G18610, CRR28, AT3G32160, PEX5, CHX10, AT3G30875, AT1G28650, AT3G17950, AT2G46910, AT2G45720, AT1G63540, SUS3, AT5G24080, AT2G18340, CYP708A1, AT1G14640, AT1G67328, AT1G68735, AGO3, AT4G38050, AT2G22520, COR413-PM1, RBOHD,
AT5G20550, AT2G35490, UPL6, PLDP1, AT3G25670, AT3G02650, AT4G06518, AT3G50376, BLT, CPK32, AT1G59740, AT1G26200, AT5G60730, PCFS4, AT4G09430, NAS1, AT1G70340, AT4G24170, CLV3, AT1G03010, AT2G14535, AT5G64190, PP2-A8, IBR1, AT5G41800,
AT1G02020, ABCG5, EMB1006, AT2G46230, AT2G45630, GC1, AT1G44382, AT3G02080, IRX12, AT4G16855, AT4G08099, AT5G55100, AT3G11300, AT3G13130, AT3G24840, NLA, AT3G47030, MIM, AT4G00600, AT3G49140, AT2G10670, AT1G55700, AT2G05980, GATL3, AT3G13250,
ARPC3, DL1C, AT4G17660, AT3G42711, AT5G47950, BCA3, PP2-B1, AT5G28605, MYB64, Phox2, AT4G34150, CYP96A14P, AT1G11300, AT1G31300, AR781, DWF4, AT5G53540, AT5G56050, AT3G04230, CYP705A20, AT3G61410, TRX5, KAC1, AT3G44630, UCL1,
SRF4, HEXO1, SOS2, AT1G37035, AT1G47950, AT1G34630, AT1G66450, AOR, MLO13, AT1G37045, AT3G18870, CYP76C5, AT1G29660, AT2G23870, AT1G18980, AT1G44414, AT5G32702, ATCES1, AT1G33817, AT3G33205, AT5G33421, AT3G30805, AT4G23720, ASE1, GPX2,
AT1G78110, AT1G61760, AT2G13150, AT3G17620, AT3G33181, AT1G78865, AT5G57500, AT4G39020, AT5G24040, AT5G30269, AT1G75580, AT4G03870, AT4G10540, AT5G26810, ACBP3, AT5G16250, AT5G66440, ATG18B, AT3G15110, AT4G31180, AT2G06822, AT4G37530, AT3G43250, AT2G32020, AT4G22250,
KNAT1, AT1G27710, AT5G38210, AT5G56390, UMAMIT13, AT4G34920, AT5G62280, CYSB, AT1G26790, TRB1, AT5G27510, AT4G21250, PP2-A14, AT1G17010, MIR862, PIRL2, VCL1, CYP71A21, AT2G14247, AT3G29788, AT5G63000, SGR9, AT1G53543, AT2G44930, AT2G01720,
RBCS2B, AT3G12710, AT3G58020, LBD21, AT3G42545, AT5G64980, CYP83A1, LAC12, AT2G32550, AT1G07500, SLAH4, AT1G43610, UMAMIT25, AtNug2, AT5G50230, AT3G49930, AT2G12760, AT1G55240, NIH, AT5G42680, AT4G22990, PIP, AT2G12380, AT5G27010, AT1G35740,
AT1G67635, P1R3, AT1G25570, LUT1, AT4G01400, BIK1, AT1G08310, AGD1, FH6, AT4G04175, PDIL5-2, UGE3, AT5G27771, NAC006, ABCG33, AT2G34200, TOM22-I, AT3G54804, BOP2, AT1G43575, VTC2, NF-YA4, AT2G21195, GH9B11, ELF3,
AT1G76350, NAPRT1, AT1G22810, AT5G38380, MBR1, BGLU28, AT1G72940, CYP735A2, AT1G66490, AT5G09580, AT2G32640, UBC27, AT1G49440, AT1G67900, AT4G08135, AT4G29650, AT2G03610, NAK, AT2G35382, AT4G06549, ABCC15, SRO1, AT4G26380, AT2G13116, CYP71B9,
AT1G71460, AT2G02870, BLH2, AT5G66050, AT5G23490, AT1G10990, AT3G13740, AT2G14590, AT5G66910, AT3G26820, AT4G15720, CYP82C2, AT5G35160, AT4G32750, ADF11, AT3G63460, DHAR1, bHLH071, AT3G54550, AT2G24513, HAP13, LYK3, STOMAGEN, AT5G47790, AT3G24580,
AT1G46984, AT4G01610, KUP11, AT2G10080, AT5G50220, AT3G26742, AT5G42460, AT5G19221, AT5G51390, AT1G10310, AT4G18570, AT5G17370, AT4G28800, LpxB, PDK1, AT2G20613, AT3G20898, AT5G25200, AT5G53592, CIA2, UMAMIT36, AT1G31850, AT2G31440, AT5G46670, AT5G38310,
MSL6, AT1G62950, AT3G05350, AT1G41760, PTAC13, AT5G31702, AT4G28290, AT1G07050, AT2G15128, SRO5, WRKY48, EXO70H7, CAF1a, AT3G04300, AT1G32190, AT1G77145, AT4G03180, FT, PAB2, LBD31, AT5G14900, AT5G01445, HR4, AT2G22360, AT5G32625,
AT1G10140, AT4G06538, AT5G42760, AP4.3A, AT3G55700, AT5G28550, AT3G13898, GIP2, TRM34, AT1G10890, AT4G21420, AT3G52605, MYB119, AT3G16600, RP1, CYP714A2, AT2G23360, AT5G28468, AT5G46200, AT5G57830, AT1G07200, AT4G36680, MDAR1, PPa1, AT4G19510,
CRK8, AT4G16830, HAC1, AT5G34623, AT5G42250, RTM2, ASG1, AT1G63870, KCS8, IMPA-1, DIN2, MYB66, AT4G35980, CYP94D1, AT2G16005, AT5G09670, AT3G29760, AT2G28053, AT1G23910, HDA9, sks5, PTR1, AT3G46206, AT5G25850, AT5G33150,
AT1G29460, AT2G03270, CBL10, AT3G53330, COX10, AT2G11660, AT1G48730, AT2G19120, emb1688, AT3G59000, MSH6, AT1G19190, CYP705A9, AT1G36050, AT5G15480, AT4G08380, TOM20-1, AT4G10650, AT5G44770, AT5G13260, AT3G59240, AT2G24300, AT5G30207, bZIP7, AT3G53990,
AT1G68907, MAF3, AT3G43670, PECT1, PAT1, SPPL4, AT1G35350, AT1G77550, AT5G42092, RSY3, AT5G54540, AT3G28958, ENDO5, AT1G72840, AT1G77270, AT2G43120, FH4, AT1G60400, AT2G42180, AT4G06510, AAE2, SMAP1, AT3G07580, AT1G16290, AT1G66820,
VAL3, AT1G10650, AT3G49070, AT5G05880, UKL5, AT1G52855, AT2G38410, NdhN, EXO70H1, PRA7, AT5G10695, AT3G30436, AT3G15518, AT5G28885, NAC012, OZS1, PTAC17, AT1G12725, AT3G17100, AT2G11235, NAC100, AT3G47040, ATPMEPCRD, APRR2, ZF1,
AMR1, TLP10, AT5G21280, AT3G30212, LACS1, CYP702A2, AT5G10010, AT1G32710, SHM6, AT2G19803, AT5G37072, AT1G63630, ACS5, AT5G41774, CAND1, MSL5, WNK2, AT4G08130, AT3G54040, RK2, PAE1, AT5G66480, AT2G10800, AT2G33420, NPGR2,
PUM9, AT1G33100, AT3G42190, AT5G49100, AT1G36970, AT2G23067, TRX3, AT1G14200, AT5G48130, AT3G51325, MLO15, AT3G17480, AT5G48430, AT5G15802, PMT6, AT2G14060, AT3G33081, AT4G39700, AT5G46530, PP2A, GH9B13, AT3G07830, LBD13, AT1G56030, TPS7,
CHAL, SHN1, UNE5, AT1G30600, AT4G24430, AT1G22230, AT2G14520, LLG1, DEG15, AT2G45695, APO4, AT1G66800, PLR1, CYTC6A, AT2G43850, AT3G21300, CHX18, AT1G38416, AT4G06526, AT3G42890, MAMI, AT1G34030, AT2G41473, AT5G28641, CRK,
AT4G09090, CIP7, AT4G30030, AT2G42190, AT3G20010, AT1G51230, AT4G30670, APRR4, AT4G06660, AT5G56400, AT1G53010, RFNR1, CYP96A7, AT5G20610, AT1G42480, AT3G61310, AT5G52890, GH9B6, GATL7, AT4G10060, BIG, AT4G03590, AT2G05960, AT1G63060, AT5G61360,
AT1G50659, AT1G10180, PAP14, AT5G14210, AGL82, AT1G08210, AT1G24050, SRF8, RSH3, NPY2, UBP23, AT5G13200, PRS2, AT1G29530, CYP89A9, AT1G45760, FAR6, AT3G30748, MIR858a, AT5G05420, CKI1, AT2G03410, WRKY38, RGLG2, AT4G05310,
AT1G42430, LARP1a, AT5G48900, BGL2, AT5G34870, SAP18, AT2G10895, NET1A, ABCC12, AT5G07940, PHYA, AT4G35670, ckl4, AT5G56890, AT5G21020, AT1G06645, KCS5, AT1G75260, AT4G34930, AT5G06610, PAA2, AT3G61300, AT5G46950, SNOR95, AT5G50170,
AT1G77932, EMB1444, AT5G07170, AT5G43450, AT2G46420, TPL, AT3G26540, AT5G42323, AT2G13950, AT1G61330, AT4G20200, AT5G18150, AT1G67120, AT5G48500, AT5G57820, LEW1, AT1G43570, ABCB21, BOP1, LEC2, SVL3, AT3G22540, AT3G28570, NDT2, AT5G18320,
AT4G30910, AT1G30050, AT1G68350, AT4G06700, AT2G04115, AT2G41620, AT5G32623, AT3G28720, bHLH39, AT3G49280, ARR11, AT1G32140, ATYKT62, AT5G34867, AT1G14225, AT1G79190, PUP16, AT2G40070, AT2G25052, AT4G06562, AT1G18310, AT2G01667, AT2G04515, AT1G76400, AT5G02940,
AT2G42900, MIR169b, AT4G07795, AT5G48680, AT3G54160, AT1G36070, AT1G54215, AT2G40130, AT4G05150, ERF8, AT1G35745, TTN1, PRP39-2, FD, AT1G78840, AT1G24570, AT2G21480, GRF1, AT1G68780, CRR4, AT5G45640, HAG1, AT5G65840, AT3G26612, SARD1,
bZIP6, RSL4, AT2G06640, AT1G66010, AT5G53775, CPK2, AT4G08033, AT3G11620, AT1G33170, AT5G38314, AT2G16760, CYCA2;4, rps15ae, AT5G60460, AT4G30760, GSTF4, AT2G21895, AT1G09890, RHB1A, AT5G36296, AT1G19020, TPPH, SGB1, AT3G11280, TRZ1
